neurotransmitter biosynthetic process (GO:0042136)
Rattus norvegicus, miEAA, GO Annotations indirect mature

microRNAs (2):
- rno-miR-500-3p
- rno-miR-23a-3p
